# Marinesco-Sjogren syndrome

Organism: Saccharomyces cerevisiae S288C
Source: Alliance of Genome Resources disease annotations
Evidence codes: IMP mutant phenotype; ISS sequence or structural similarity

A syndrome characterized by congenital cataracts, cerebellar ataxia, progressive muscle weakness due to myopathy, and delayed psychomotor development.

Associated genes (1):
- SIL1 (Sil1p): implicated, IMP PMID:28257000; ISS based on SIL1 (Hsa) PMID:28257000

Identifier: DOID:0080195
Synonyms: Garland-Moorhouse syndrome; hereditary oligophrenic cerebello-lental degeneration; Marinesco-Garland syndrome; Marinesco Sjogren Garland syndrome; Marinesco-Sjogren-like syndrome (MSLS); Marinesco Sjogren syndrome hypergonadotrophic hypogonadism
Parent terms: is a autosomal recessive cerebellar ataxia; is a muscular disease; is a intellectual disability; is a syndrome; is a cataract
